Niemann-Pick disease type C2
Danio rerio, Alliance of Genome Resources disease annotations

A Niemann-Pick disease that has material basis in an autosomal recessive mutation of the NPC2 gene on chromosome 14q24.3.

Identifier: DOID:0070114
Synonyms: Niemann-Pick disease C2; NPC2; NPC2-RELATED CONDITION
Parent terms: is a Niemann-Pick disease
Evidence codes: IEA electronic annotation

Associated genes (2):
- npc2.2 (NPC intracellular cholesterol transporter 2, tandem duplicate 2): implicated via orthology, IEA based on NPC2 (Hsa)
- npc2.1 (NPC intracellular cholesterol transporter 2, tandem duplicate 1): implicated via orthology, IEA based on NPC2 (Hsa)
